microRNA set: C2cd4c
Species: Mus musculus
Database: miEAA, miRTarBase mature

microRNAs (8):
mmu-miR-466o-3p, mmu-miR-466i-3p, mmu-miR-17-5p, mmu-miR-329-3p, mmu-miR-702-3p, mmu-miR-362-3p, mmu-miR-466m-3p, mmu-miR-466f-3p
